Ceroid Lipofuscinosis
Homo sapiens, Harmonizome dataset DisGeNET Gene-Disease Associations

Link: https://www.disgenet.org/browser/0/1/0/C1834207
Set type: disease
Association: gene-disease associations curated from genetic association studies
Measurement: genetic association by data aggregation from genome-wide association and other genetic association studies

Genes (37):
ATP13A2, CAPN3, CLN3, CLN5, CLN6, CLN8, CPQ, CTSD, CTSF, DNAJC5, FBXL3, FIS1, GFAP, GRN, GSK3B, HRAS, MAPK1, MAPK3, MFN1, MFSD8, NEFL, NUCLEOLIN, PARP1, PPARGC1A, PPP5C,
PPT1, PTPA, RPS6KB1, SIRT1, SMPD1, SNCA, STX6, STXBP1, SYP, TAC1, TFAM, TPP1
